# melanosome transport

Organism: Danio rerio
Source: FishEnrichr library Phenotype GeneRIF
Set type: genes linked to the term through PubMed papers that mention both

Genes (15):
bbs1 arl6 atp6v1aa ninl cep290 bbs7 dzank1 oca2 slc45a2 bbs4 prickle2b vps11 cep131 kif3a creb3l2
